Organism: Homo sapiens
Source: Human Protein Atlas

Genes (220):
SEC23IP MICU1 GDI2 TYSND1 DHTKD1 ABI1 NUDT13 PTEN GHITM KIFBP PRTFDC1 WASHC2C BCCIP STOX1 MMS19 UROS TNKS2 KIF20B WASHC2A MARVELD1 POLR3A VDAC2 EXOSC1 RRP12 COX15
ZDHHC6 JMJD1C OPTN KAT6B ZWINT IDE ANAPC16 HELLS DNA2 TWNK RPP30 TM9SF3 TUBGCP2 TASOR2 PHYH DNAJB12 HNRNPF CACUL1 ZMYND11 WAC TRUB1 RUFY2 MCM10 ARL5B SEC24C
CCNY ARHGAP21 ADK CWF19L1 MRPL43 FBXW4 DNAJC9 RBM17 BMS1 ACBD5 MRPS16 SUPV3L1 MORN4 TRIM8 ZNF511 HPS6 ASAH2B ZNF33A AP3M1 NUDT5 LHPP TBC1D12 PARG IDI1 KIF11
GBF1 GSTO2 VCL PRDX3 BTRC RPP38 NEDD1 ANXA7 PRPF18 NOLC1 ABRAXAS2 FAM204A TIMM23 HNRNPH3 ENSG00000260007 SEPHS1 TAF5 CUEDC2 PCGF6 ERLIN1 ADO REEP3 ZNF487 DCLRE1A MASTL
ATP5F1C FAM241B MCMBP OGA DDX50 DDX21 ZRANB1 STAM ARL3 POLL ZNF248 TIAL1 ACTR1A NPM3 PPP3CB FRA10AC1 SAR1A RAB18 DCLRE1C MARCHF8 KIF5B NSUN6 PPIF TRDMT1 NSMCE4A
TFAM NOC3L CEP55 WBP1L NDUFB8 CUTC ALDH18A1 LARP4B SIRT1 GLUD1 WAPL HSPA14 BUB3 PPRC1 DENND10 SHLD2 UBTD1 TAF3 ECD ZNF37A HIF1AN CDC123 VTI1A SMNDC1 TIMM23B
TCTN3 EIF4EBP2 ATAD1 NHLRC2 CCSER2 CCAR1 FBXL15 ANKRD16 MARCHF5 CSTF2T CISD1 ANKRD26 LCOR CHUK DHX32 VPS26A KLF6 CUL2 CCDC6 PCBD1 SUV39H2 FAM149B1 EIF3A KIN YME1L1
MLLT10 ECHS1 EDRF1 EPC1 SEC61A2 OAT ZNF33B GLRX3 CDK1 PANK1 NRBF2 BBIP1 CNNM2 MSANTD7 MKI67 UPF2 SMC3 BLOC1S2 HK1 ARMH3 SAMD8 ATE1 PDCD11 SFXN4 BORCS7
PDSS1 ZSWIM8 MTPAP EEF1AKMT2 UBE2D1 ASCC1 ZBTB8A ZNF518A PPA1 THNSL1 GTPBP4 WDR37 PI4K2A CTBP2 PITRM1 CHCHD1 ZDHHC16 INPP5A XPNPEP1 ZNF485

Gene class: Cell line expression cluster 52: Non-specific - Mitochondria
